Organism: Mus musculus
Source: Alliance of Genome Resources curated wild-type expression
Aspect: anatomical structure

Genes expressed here (5):
- Bmp7 (bone morphogenetic protein 7): (TS25, knock-in reporter) PMID:19563471; (TS23, knock-in reporter) PMID:19563471; 1 more
- Krt14 (keratin 14): (TS27, immunohistochemistry) PMID:29181608
- Krt5 (keratin 5): (TS27, immunohistochemistry) PMID:29181608
- Krt8 (keratin 8): (TS28, immunohistochemistry) PMID:29181608
- Runx1 (runt related transcription factor 1): (TS25, knock-in reporter) PMID:23532528

Further genes annotated to more specific terms (3):
- Krt13 (keratin 13)
- Krt4 (keratin 4)
- Mki67 (antigen identified by monoclonal antibody Ki 67)

Structure: parotid gland epithelium
Identifier: EMAPA:18538
Parent terms: is a oral region epithelium; part of parotid gland
Child terms with annotated genes: parotid gland myoepithelium (5)
